# ZK110841

Organism: Homo sapiens
Source: Probes & Drugs

Targets (8):
- HPGDS (hematopoietic prostaglandin D synthase): biochemical pActivity 9.52
- PTGER1 (prostaglandin E receptor 1): biochemical pActivity 8.74
- PTGER2 (prostaglandin E receptor 2): biochemical pActivity 8.22
- PTGER3 (prostaglandin E receptor 3): biochemical pActivity 6.4
- PTGER4 (prostaglandin E receptor 4): biochemical pActivity 7.39
- PTGFR (prostaglandin F receptor): biochemical pActivity 5.78
- PTGIR (prostaglandin I2 receptor): biochemical pActivity 5.67
- SLCO2A1 (solute carrier organic anion transporter family member 2A1): biochemical pActivity 5.95
